Organism: Homo sapiens
Source: ChEA3 tissue library, skin
Content: genes co-expressed with the factor in samples of this tissue

Co-expressed genes (300):
SKP1, MDH1, SAR1A, ANXA2P2, MMADHC, NDUFS4, NDUFA6, RP11-64K7.1, NDUFV2P1, SLC25A5P1, TMEM126A, PSMA5, SEC22B, BICC1, SDHD, MPC2, CHP1, FTLP3, C11orf58, DNAJC3, ATP5F1C, SPCS2P4, TWSG1, ARPC3, ANXA2P1,
GTF3C6, RP11-665C16.9, SRPRB, TSPYL1, SRP14, COPS4, TAF9, LSM12, EMC4, PSMB1, CAPZA1, MYL12B, AK6, DYNLT3, NDUFB8, PSMA3, RP11-113D6.10, RP11-111F16.2, RP11-288E14.2, ATP5PB, RP11-49K24.6, IAH1, PSME2P2, RPL7P6, BEX3,
SF3B6, RP11-553P9.1, EEF1A1P8, DPY30, RWDD2B, MED31, URGCP-MRPS24, MRPL32, DCTN6, PSMA6, ANXA2P3, AC018738.2, MGST3, HSP90AA6P, GAPDHP64, LILRA2, MTCH2, KGD4, RARS1, EEF1GP1, ACTG1P11, ACTG1P2, PSMA1, NDUFB3, RBIS,
NAA20, NDUFV2, RPL15P20, WASHC3, EIF3I, GAPDHP69, UFSP2, CTTN, CHURC1-FNTB, RPS16P9, POMP, SMIM26, EEF1A1P14, CSNK1A1, RPSAP53, GAPDHP65, GAPDHP73, C6orf62, HSPA8P1, NDUFA12, NDUFB6, FAM171B, RP11-247I13.3, MORN2, ARF4,
MRPL36, SEC22A, FKBP1C, EEF1A1P29, HSPE1-MOB4, PRDX3, GAPDHP38, RPL3P3, TMEM14C, RP11-267J23.1, TXLNA, MYL6P3, UBE4A, GAPDHP72, RP13-585F24.1, GLRXP3, RPL7P47, GAPDHP71, RPL21P11, MRPL39, PSMB6, EIF4EP2, SEPTIN7, RNF7, TCEAL1,
ANXA2, RP11-611O2.3, RPS27L, GAPDHP70, CTC-487M23.8, CDC123, FTL, EEF1A1P28, RPL15P2, SOD1, RP4-725G10.3, PSMB4, SNX5P1, UBB, ARL3, PSMB5, RPL7P37, RP11-278L15.6, TMEM263, CFAP36, SVBP, SDF2, MRPL13, CCDC32, RP1-72A23.3,
AC067945.3, SAP18, SMIM20, DECR1, TMEM60, SCFD1, PARK7, RP11-190G13.4, PSMA4, DAD1, RP11-762I7.5, NPM1P22, GAPDHP31, PSMC2, CRIPT, ZMYM5, CNEP1R1, COMMD8, RP11-79P5.10, RPL3P7, EEF1A1P38, ARID5B, TCEAL8, RAP2B, SKP1P1,
LAMTOR5, HSBP1, TXN, ARL6IP5, RP11-100N21.1, ACTBP2, PPIAP11, DDX47, FTLP2, RP11-439L8.2, GAPDHP1, SELENOK, ECI2, TAF1B, ERGIC2, DPYSL2, SYF2, SMIM30, RP11-9D8.1, GTF2A2, FAM114A1, APOBEC3C, HSPA8P5, SRI, CWC15,
RPL5P15, OSTC, STN1, RP11-378G13.2, SUCLA2, TMSB4XP4, C14orf119, HOXD11, MAP1B, PSG10P, FECH, TPMTP1, IFITM2, XRCC6P1, OTUD6A, RPL5P17, EEF1A1P9, COPS2, GAPDHP74, RP11-69L16.5, RP11-467I20.3, CTC-425K20.1, DNAJC19, ACTG1P21, NFU1,
SLC22A11, ATP6V1G1, PHACTR2, LRRC56, REXO2, NPM1P42, RP11-169K16.8, MRPL22, AC006386.1, AC012005.1, PAFAH1B2, VDAC3, RPL21P7, METTL5, ESD, SH3BGRL3, ATP5PO, RP11-778D9.4, NPM1P5, PDHB, CHURC1, COMMD3, SLC16A4, IFT25, CD44,
PSMA2, COPS8, C1DP1, RARS2, SYNJ2BP-COX16, CH17-12M21.1, MYL12A, TPMT, HINT1, VTA1, RP11-26H16.1, COPS6, SUCLG1, RP11-234B24.6, TEX30, EEF1A1P22, C1GALT1C1, RP11-12M9.4, PSMC1P2, PIGK, TIMM17A, HIKESHI, PFDN4, RP11-500M8.7, EEF1A1P34,
RPL15, RP11-229M1.2, CDK7, COX14, RPL21P131, ACTR10, PPIAP21, ACTBP11, NQO1, FNIP1, TMEM126B, CALM2P3, ATP6V0E1, SELENOF, RPL21P111, RP11-745O10.4, ACTG1P12, ACTBP9, PSMB3, TANK, EEF1A1P19, MORF4L1, TOMM5, RAET1K, CFL2

Transcription factor: GTF2B (general transcription factor IIB)
